Organism: Homo sapiens
Source: Harmonizome dataset Phosphosite Textmining Biological Term Annotations
Set type: biological term
Association: protein-biological term associations by occurrence of biological term in abstracts of publications describing phosphosite on protein
Measurement: association by text-mining

Genes (51):
GJA1 SYK SNAP23 OPRD1 BNIP3 GRM5 STAT5A TPD52 MTOR GRIA1 AKT1 USP8 HGS IL1A MCOLN1 DNM1L NTRK1 RPS6KB1 EGFR SH3GL2 LGALS3 NCSTN CTTN LIFR ACACA
F2R PRKAA1 AGA BCL2 MAPK8 ATG5 RPTOR ATP1A1 OSBP AP2B1 IFNAR1 TFEB CLDN2 TP53 PPARA GJA8 KIT NGFR CD1D SNCA AQP2 FRS2 PIKFYVE SGK3 GABBR2
ITCH

Set: lysosomal
